Organism: Homo sapiens
Source: Harmonizome dataset Rummagene Transcription Factor Associations 2026
Set type: transcription factor
Association: gene-transcription factor associations from automated text-mining of biomedical literature
Measurement: association by text-mining

Genes (31):
RAP2B RAET1L TMEM125 VNN1 PGCKA1 BACH1 PTP4A2 KIAA1217 TJP1 CCDC107 CDC50B CIMAP1B LPCAT4 PDE4C KLHL21 SCEL METRN CLDN4 ZBTB43 S100A10 SUSD6 SPRING1 UBR4 SERPINB8 STOM
CPEB4 MXI1 DLGAP4 STAT6 LCOR SBNO2

Gene set: PMC7616986-EMS181817-supplement-Supplemenatry_tables.pdf-26-CLOCK_CLOCK
Study: PMC7616986
